GO Biological Process Annotations 2025
Organism: Homo sapiens
Source: Harmonizome
curated annotations of genes with biological processes

## positive regulation of mitochondrial fusion
Any process that increases the frequency, rate or extent of merging of two or more mitochondria within a cell to form a single compartment. (Gene Ontology, GO_0010636)
Genes: MIURF, MSTO1, PLD6, PRKN, YME1L1, ZDHHC6

## external genitalia morphogenesis
The process in which the anatomical structures of the external genitalia are generated and organized. The external genitalia are the outer sex organs, such as the penis or vulva in mammals. (Gene Ontology, GO_0035261)
Genes: NIPBL

## regulation of cellular hyperosmotic salinity response
Genes: EFHD1, LETM1, MICU1, SLC25A23

## dipeptide transport
The directed movement of a dipeptide, a combination of two amino acids by means of a peptide (-CO-NH-) link, into, out of or within a cell, or between cells, by means of some agent such as a transporter or pore. (Gene Ontology, GO_0042938)
Genes: SLC15A2

## regulation of tubulin deacetylation
Any process that modulates the frequency, rate or extent of tubulin deacetylation. Tubulin deacetylation is the removal of an acetyl group from a protein amino acid. (Gene Ontology, GO_0090043)
Genes: BEX4, EP300, MAPT, PRKAA1, PRKAA2, TPPP

## hyaluronan biosynthetic process
The chemical reactions and pathways resulting in the formation of hyaluronan, the naturally occurring anionic form of hyaluronic acid, any member of a group of glycosaminoglycans, the repeat units of which consist of beta-1,4 linked D-glucuronyl-beta-(1,3)-N-acetyl-D-glucosamine. (Gene Ontology, GO_0030213)
Genes: ABCC5, CEMIP, DDX18, HAS2, HAS3, IL1B

## endothelial cell fate specification
The process involved in the specification of identity of an endothelial cell. Once specification has taken place, a cell will be committed to differentiate down a specific pathway if left in its normal environment. (Gene Ontology, GO_0060847)
Genes: RBPJ

## galactolipid metabolic process
The chemical reactions and pathways involving galactolipids, any glycolipid containing one of more residues of galactose and/or N-acetylgalactosamine. (Gene Ontology, GO_0019374)
Genes: GAL3ST1, PNLIPRP2

## oxaloacetate transport
Genes: SLC13A5, SLC25A10

## S-adenosylmethionine cycle
A cyclic series of interconversions involving S-adenosylmethionine, S-adenosyl-L-homocysteine, L-cysteine, and L-methionine. Couples utilization of the methyl group of SAM with recycling of the homocysteinyl group and regeneration of methionine. (Gene Ontology, GO_0033353)
Genes: AHCY, AHCYL1, AHCYL2, MTRR

## methylglyoxal catabolic process
The chemical reactions and pathways resulting in the breakdown of methylglyoxal, CH3-CO-CHO, the aldehyde of pyruvic acid. (Gene Ontology, GO_0051596)
Genes: PARK7

## negative regulation of neutrophil degranulation
Any process that stops, prevents, or reduces the rate of neutrophil degranulation. (Gene Ontology, GO_0043314)
Genes: SPI1

## Peyer's patch morphogenesis
The process in which a Peyer's patch is generated and organized. Peyer's patches are typically found as nodules associated with gut epithelium with distinct internal structures including B- and T-zones for the activation of lymphocytes. (Gene Ontology, GO_0061146)
Genes: RET

## positive regulation of granulocyte differentiation
Any process that activates or increases the frequency, rate or extent of granulocyte differentiation. (Gene Ontology, GO_0030854)
Genes: EVI2B, HAX1, HCLS1, LEF1, RUNX1, TESC

## pyridoxal 5'-phosphate salvage
Any process that generates pyridoxal 5'-phosphate, the active form of vitamin B6, from derivatives of it without de novo synthesis. (Gene Ontology, GO_0009443)
Genes: PDXK

## peripheral tolerance induction
Genes: AIRE, HLA-G

## regulation of Toll signaling pathway
Any process that modulates the frequency, rate or extent of the Tl signaling pathway. (Gene Ontology, GO_0008592)
Genes: APP, NLRP12, SIGIRR

## myeloid progenitor cell differentiation
The process in which a precursor cell type acquires the specialized features of a myeloid progenitor cell. Myeloid progenitor cells include progenitor cells for any of the myeloid lineages. (Gene Ontology, GO_0002318)
Genes: FLT3, MLF1

## regulation of antibody-dependent cellular cytotoxicity
Genes: FCGR2B, HLA-E

## cellular response to diacyl bacterial lipopeptide
Any process that results in a change in state or activity of a cell (in terms of movement, secretion, enzyme production, gene expression, etc.) as a result of a diacylated bacterial lipopeptide stimulus. (Gene Ontology, GO_0071726)
Genes: CD36, NDUFA2, TLR2, TLR6

## synaptic vesicle lumen acidification
Genes: ATP6V1G1, ATP6V1G2, ATP6V1G3

## clathrin coat disassembly
The disaggregation of a clathrin coat into its constituent components; results in stripping or removing the clathrin coat from clathrin-coated vesicles (CCV) before fusing with their targets. CVVs transport cargo from plasma membrane and trans-Golgi to the endosomal system. (Gene Ontology, GO_0072318)
Genes: CLTC, DNAJC6, GAK, HSPA8, SYNJ1

## negative regulation of chondrocyte proliferation
Any process that stops, prevents, or reduces the frequency, rate or extent of the multiplication or reproduction of chondrocytes by cell division, resulting in the expansion of their population. A chondrocyte is a polymorphic cell that forms cartilage. (Gene Ontology, GO_1902731)
Genes: BMPR1B, BMPR2, CCN3

## pro-B cell differentiation
The process in which a precursor cell type acquires the specialized features of a pro-B cell. Pro-B cells are the earliest stage of the B cell lineage and undergo heavy chain D and J gene rearrangements, although they are not fully committed. (Gene Ontology, GO_0002328)
Genes: FLT3, LIG4, SOX4

## neutrophil extravasation
The migration of a neutrophil from the blood vessels into the surrounding tissue. (Gene Ontology, GO_0072672)
Genes: CD177, CLSTN1, JAML, PECAM1, PIK3CG, PRTN3

## purine nucleotide salvage
Any process which produces a purine nucleotide from derivatives of it, without de novo synthesis. (Gene Ontology, GO_0032261)
Genes: ADA, NAPRT

## regulation of pro-T cell differentiation
Any process that modulates the frequency, rate or extent of pro-T cell differentiation. (Gene Ontology, GO_2000174)
Genes: ZBTB1

## actomyosin contractile ring assembly
The process of assembly of a ring composed of actin, myosin, and associated proteins that will function in cytokinesis. (Gene Ontology, GO_0000915)
Genes: ANLN, PDCD6IP, RACGAP1, RTKN

## regulation of G1 to G0 transition
Genes: MYBBP1A, RPL23, RRP8, TP53

## cardiac right atrium morphogenesis
The process in which the right cardiac atrium is generated and organized. (Gene Ontology, GO_0003213)
Genes: NOTCH1, SHOX2

